polysaccharide metabolic process
Pseudomonas aeruginosa PAO1, Gene Ontology annotations

The chemical reactions and pathways involving a polysaccharide, a polymer of many (typically more than 10) monosaccharide residues linked glycosidically.

Identifier: GO:0005976
Synonyms: polysaccharide metabolism
Parent terms: is a carbohydrate metabolic process; is a macromolecule metabolic process
Child terms with annotated genes: polysaccharide biosynthetic process (102); polysaccharide catabolic process (6); glucan metabolic process (11); alginic acid acetylation (3)
Aspect: biological process
Evidence codes: IEA electronic annotation

Genes annotated directly (3):
- pslB (biofilm formation protein PslB): involved in, IEA
- wbpW (phosphomannose isomerase/mannose-1-phosphate guanylyl transferase): involved in, IEA
- algA (bifunctional mannose-1-phosphate guanylyltransferase/mannose-6-phosphate isomerase): involved in, IEA

Further genes annotated to more specific terms (105):
- alg44 (alginate biosynthesis protein Alg44)
- alg8 (glycosyltransferase alg8)
- algB (two-component response regulator AlgB)
- algC (phosphomannomutase)
- algD (GDP-mannose 6-dehydrogenase AlgD)
- algE (alginate production protein AlgE)
- algF (alginate o-acetyltransferase AlgF)
- algG (alginate-c5-mannuronan-epimerase AlgG)
- algI (alginate o-acetylase AlgI)
- algJ (alginate o-acetylase AlgJ)
- algK (alginate biosynthesis protein AlgK)
- algL (alginate lyase)
- algP (alginate regulatory protein AlgP)
- algR (alginate biosynthesis regulatory protein AlgR)
- algX (alginate biosynthesis protein AlgX)
- arnA (bifunctional UDP-glucuronic acid decarboxylase/UDP-4-amino-4-deoxy-L-arabinose formyltransferase)
- arnB (UDP-4-amino-4-deoxy-L-arabinose--oxoglutarate aminotransferase)
- arnC (undecaprenyl-phosphate 4-deoxy-4-formamido-L-arabinose transferase)
- arnD (4-deoxy-4-formamido-L-arabinose-phosphoundecaprenol deformylase ArnD)
- arnE (4-amino-4-deoxy-L-arabinose-phosphoundecaprenol flippase subunit ArnE)
- arnF (4-amino-4-deoxy-L-arabinose-phosphoundecaprenol flippase subunit ArnF)
- arnT (4-amino-4-deoxy-L-arabinose lipid A transferase)
- bglX (beta-glucosidase)
- galU (UTP-glucose-1-phosphate uridylyltransferase)
- glgB (1,4-alpha-glucan branching protein GlgB)
- glgP (glycogen phosphorylase)
- gmd (GDP-mannose 4,6-dehydratase)
- hisF2 (imidazole glycerol phosphate synthase subunit HisF)
- hisH2 (imidazole glycerol phosphate synthase subunit HisH)
- kdsA (2-dehydro-3-deoxyphosphooctonate aldolase)
- kdsB (3-deoxy-manno-octulosonate cytidylyltransferase)
- lpxA (acyl-[acyl-carrier-protein]--UDP-N-acetylglucosamine O-acyltransferase)
- lpxK (tetraacyldisaccharide 4'-kinase)
- mdoH (glucosyltransferase MdoH)
- migA (alpha-1,6-rhamnosyltransferase MigA)
- ndk (nucleoside diphosphate kinase)
- ndvB (glycosyl transferase)
- PA0006 (D-glycero-beta-D-manno-heptose-1,7-bisphosphate 7-phosphatase)
- PA0938 (hypothetical protein)
- PA1014 (glycosyl transferase family protein)
- PA1356 (hypothetical protein)
- PA1972 (hypothetical protein)
- PA2022 (UDP-glucose 6-dehydrogenase)
- PA2151 (alpha-1,4-glucan:maltose-1-phosphate maltosyltransferase)
- PA2160 (glycosyl hydrolase)
- PA2162 (malto-oligosyltrehalose synthase)
- PA2163 (4-alpha-glucanotransferase)
- PA2165 (glycogen synthase)
- PA3157 (acetyltransferase)
- PA3242 (lipid A biosynthesis lauroyl acyltransferase)
- PA3310 (hypothetical protein)
- PA3559 (nucleotide sugar dehydrogenase)
- PA4069 (hypothetical protein)
- PA4338 (acyltransferase)
- PA4425 (phosphoheptose isomerase)
- PA4457 (arabinose-5-phosphate isomerase KdsD)
- PA4458 (hypothetical protein)
- PA4517 (hypothetical protein)
- PA4818 (hypothetical protein)
- PA4820 (hypothetical protein)
- PA5001 (hypothetical protein)
- PA5003 (hypothetical protein)
- PA5008 (hypothetical protein)
- PA5078 (glucan biosynthesis protein G)
- PA5238 (O-antigen acetylase)
- PA5455 (hypothetical protein)
- PA5456 (hypothetical protein)
- PA5457 (hypothetical protein)
- PA5458 (acyltransferase)
- PA5459 (hypothetical protein)
- pelA (hypothetical protein)
- pslI (biofilm formation protein PslI)
- pslJ (biofilm formation protein PslJ)
- rfaD (ADP-L-glycero-D-mannoheptose-6-epimerase)
- rfaE (bifunctional heptose 7-phosphate kinase/heptose 1-phosphate adenyltransferase)
- rhlC (rhamnosyltransferase)
- rmd (oxidoreductase Rmd)
- rmlA (glucose-1-phosphate thymidylyltransferase)
- rmlB (dTDP-D-glucose 4,6-dehydratase)
- rmlC (dTDP-4-dehydrorhamnose 3,5-epimerase)
- rmlD (dTDP-4-dehydrorhamnose reductase)
- waaA (3-deoxy-D-manno-octulosonic acid transferase)
- waaC (heptosyltransferase I)
- waaF (heptosyltransferase II)
- waaG (UDP-glucose:(heptosyl) LPS alpha 1,3-glucosyltransferase WaaG)
- waaL (O-antigen ligase WaaL)
- waaP (lipopolysaccharide kinase WaaP)
- wapR (alpha-1,3-rhamnosyltransferase WapR)
- wbpA (UDP-N-acetyl-d-glucosamine 6-dehydrogenase)
- wbpB (UDP-N-acetyl-2-amino-2-deoxy-D-glucuronate oxidase)
- wbpD (UDP-2-acetamido-3-amino-2,3-dideoxy-D-glucuronate N-acetyltransferase)
- wbpE (UDP-2-acetamido-2-deoxy-3-oxo-D-glucuronate aminotransferase)
- wbpH (glycosyltransferase WbpH)
- wbpI (UDP-2,3-diacetamido-2,3-dideoxy-D-glucuronate 2-epimeras)
- wbpK (NAD-dependent epimerase/dehydratase)
- wbpL (glycosyltransferase WbpL)
- wbpM (nucleotide sugar epimerase/dehydratase WbpM)
- wbpX (glycosyltransferase WbpX)
- wbpY (glycosyltransferase WbpY)
- wbpZ (glycosyltransferase WbpZ)
- wzm (LPS efflux transporter membrane protein)
- wzt (ABC transporter)
- wzx (O-antigen translocase)
- wzy (B-band O-antigen polymerase)
- wzz (O-antigen chain length regulator)
